piRNA metabolic process (GO:0034587)
Drosophila melanogaster, FlyEnrichr library GO Biological Process 2018

Set type: genes annotated to a Gene Ontology biological process

Genes (14):
zuc tapas Nbr tej cuff Hen1 Gasz vret rhi Panx mael del shu mino
